GO term: L-aspartate import across plasma membrane
Species: Rattus norvegicus
Database: Gene Ontology annotations
Description: The directed movement of L-aspartate from outside of a cell, across the plasma membrane and into the cytosol.
Identifier: GO:0140009
Parent terms: is a L-aspartate transmembrane transport; is a amino acid import across plasma membrane
Aspect: biological process
Evidence codes: IBA biological aspect of ancestor; IDA direct assay; IEA electronic annotation; IMP mutant phenotype; ISO sequence orthology; ISS sequence or structural similarity

Genes annotated directly (6):
- Slc1a5 (solute carrier family 1 member 5): involved in, IDA PMID:14622120; IBA; ISO
- Slc1a2 (solute carrier family 1 member 2): involved in, ISO
- Slc1a6 (solute carrier family 1 member 6): involved in, ISS; ISO
- Slc1a1 (solute carrier family 1 member 1): involved in, ISS; ISO
- Slc1a3 (solute carrier family 1 member 3): involved in, IMP PMID:1279699; ISS; IBA; ISO
- Slc1a4 (solute carrier family 1 member 4): involved in, IEA; ISO
